GO term: protein-tRNA adaptor activity
Species: Arabidopsis thaliana
Database: Gene Ontology annotations
Description: The binding activity of a protein that brings together another protein and a tRNA, permitting those molecules to function in a coordinated way.
Identifier: GO:0180014
Parent terms: is a protein-RNA adaptor activity
Aspect: molecular function
Evidence codes: IBA biological aspect of ancestor

Genes annotated directly (1):
- AT5G12410 (THUMP domain-containing protein): enables, IBA
